Organism: Drosophila melanogaster
Source: Gene Ontology annotations
Aspect: molecular function
Evidence codes: IBA biological aspect of ancestor

Genes annotated directly (3):
- Gpdh1: enables, IBA
- Gpdh2: enables, IBA
- Gpdh3: enables, IBA

GO term: glycerol-3-phosphate dehydrogenase [NAD(P)+] activity
Catalysis of the reaction: sn-glycerol 3-phosphate + NAD(P)+ = glycerone phosphate + NAD(P)H + H+.
Identifier: GO:0047952
Synonyms: glycerol phosphate dehydrogenase (nicotinamide adenine dinucleotide (phosphate)) activity; glycerol-3-phosphate dehydrogenase (NAD(P)+) activity
Parent terms: is a oxidoreductase activity, acting on the CH-OH group of donors, NAD or NADP as acceptor
Child terms with annotated genes: glycerol-3-phosphate dehydrogenase (NAD+) activity (3)
